Relations of Homo sapiens CYP2A7 in MSigDB transcription factor motif sets, through Pathway Commons

CYP2A7 has its expression controlled by FOXA1; FOXD3; FOXF2; FOXO4; RUNX2; TCF3.